Phenotype: Abnormal muscle fiber protein expression
Species: Homo sapiens
Database: Human Phenotype Ontology gene annotations
Description: An anomalous amount of protein present in or on the surface of muscle fibers. This feature may be appreciate upon immunohistochemical investigation of muscle biopsy tissue.
Identifier: HP:0030089
Synonyms: Abnormal muscle fibre protein expression
Parent terms: is a Abnormal muscle fiber morphology
Child terms with annotated genes: Abnormal muscle fiber merosin expression (5); Reduced muscle collagen VI (4); Abnormal muscle fiber dystrophin expression (1); Abnormal muscle fiber alpha dystroglycan (12); Abnormal muscle fiber dysferlin (1); Abnormal muscle fiber emerin (6); Abnormal muscle fiber desmin (1); Abnormal muscle fiber myotilin (2); Elevated muscle fiber laminin alpha 5 expression (1)

Genes with this phenotype in their diseases (2):
- CAV3 (caveolin 3): Distal myopathy, Tateyama type (ORPHA:488650, frequent)
- GFER (growth factor, augmenter of liver regeneration): Congenital cataract-progressive muscular hypotonia-hearing loss-developmental delay syndrome (ORPHA:330054, frequent)

Further genes annotated to more specific terms (31):
CRPPA, COL12A1, TMEM43, LMNA, EMD, TTN, MYOT, DAG1, COL6A1, POMGNT1, GMPPB, GOSR2, HMGCR, POMT2, SNUPN, LARGE1, DYSF, POMT1, COL6A2, FKRP, MYH7, COL6A3, LAMA2, SYNE2, FHL1,
SELENON, FKTN, POMK, SYNE1, DMD, CRYAB
